regulation of skeletal muscle contraction by action potential
Mus musculus, Gene Ontology annotations

Any action potential process that regulates skeletal muscle contraction.

Identifier: GO:0100001
Parent terms: is a action potential; is a regulation of skeletal muscle contraction
Aspect: biological process
Evidence codes: ISO sequence orthology; ISS sequence or structural similarity

Genes annotated directly (1):
- Scn4a (sodium channel, voltage-gated, type IV, alpha): involved in, ISS; ISO
